Disease: Cholangiocarcinoma
Species: Homo sapiens
Database: DisGeNET, all sources
UMLS: C0206698
Class: Neoplastic Process

Score 0.3 or more (26):
- IDH1 (isocitrate dehydrogenase (NADP(+)) 1)
- TP53 (tumor protein p53)
- IDH2 (isocitrate dehydrogenase (NADP(+)) 2)
- RNF43 (ring finger protein 43)
- EGFR (epidermal growth factor receptor)
- ERBB2 (erb-b2 receptor tyrosine kinase 2)
- FGFR2 (fibroblast growth factor receptor 2)
- IL6 (interleukin 6)
- KRAS (KRas proto-oncogene, GTPase)
- PTGS2 (prostaglandin-endoperoxide synthase 2)
- BRAF (B-Raf proto-oncogene, serine/threonine kinase)
- PTEN (phosphatase and tensin homolog)
- BAP1 (BRCA1 associated deubiquitinase 1)
- SMAD4 (SMAD family member 4)
- PRKACB (protein kinase cAMP-activated catalytic subunit beta)
- MSLN (mesothelin)
- GNAS (GNAS complex locus)
- NOS2 (nitric oxide synthase 2)
- PTPN3 (protein tyrosine phosphatase non-receptor type 3)
- SLC5A5 (solute carrier family 5 member 5)
- ARID1A (AT-rich interaction domain 1A)
- PBRM1 (polybromo 1)
- PEG3 (paternally expressed 3)
- PRKACA (protein kinase cAMP-activated catalytic subunit alpha)
- ROBO2 (roundabout guidance receptor 2)
- KMT2C (lysine methyltransferase 2C)

Score 0.1 to 0.3 (31):
- MET (MET proto-oncogene, receptor tyrosine kinase)
- HGF (hepatocyte growth factor)
- TGFB1 (transforming growth factor beta 1)
- MMP9 (matrix metallopeptidase 9)
- MUC1 (mucin 1, cell surface associated)
- MMP2 (matrix metallopeptidase 2)
- NR1H4 (nuclear receptor subfamily 1 group H member 4)
- EPO (erythropoietin)
- EPOR (erythropoietin receptor)
- TNC (tenascin C)
- MUC4 (mucin 4, cell surface associated)
- TGFBR2 (transforming growth factor beta receptor 2)
- SOX17 (SRY-box transcription factor 17)
- DCTN4 (dynactin subunit 4)
- AKT1 (AKT serine/threonine kinase 1)
- BCL2 (BCL2 apoptosis regulator)
- CDKN2A (cyclin dependent kinase inhibitor 2A)
- CTNNB1 (catenin beta 1)
- GPR35 (G protein-coupled receptor 35)
- SP110 (SP110 nuclear body protein)
- KRT19 (keratin 19)
- MCL1 (MCL1 apoptosis regulator, BCL2 family member)
- MST1 (macrophage stimulating 1)
- STAT3 (signal transducer and activator of transcription 3)
- TCF4 (transcription factor 4)
- TNF (tumor necrosis factor)
- VEGFA (vascular endothelial growth factor A)
- SP140 (SP140 nuclear body protein)
- CD274 (CD274 molecule)
- IFNL3 (interferon lambda 3)
- MIR21 (microRNA 21)

Score below 0.1, mostly text-mined (820):
CEACAM5 MAPK1 PIK3CA ROS1 MT-CO2 MTCO2P12 AFP ALB ASPH CEACAM3 NQO1 CXCL12 FBXW7 MIR122 CCND1 CEACAM7 DNMT1 EGF EZH2 FBN2 KDR NOTCH1 PIK3CB PIK3CD PIK3CG
PSG2 CXCR4 PPFIBP2 TNFSF10 PROM1 YAP1 GPBAR1 APC CASP3 CD44 CDKN1B CRK MAPK14 DAPK1 EPHB2 ESR1 HPGD IFI27 IL10 MTHFR NEK2 PPARG MAP2K7 SFRP1 TERT
VDR AIMP2 SLC7A5 GRAP2 AHSA1 RASSF1 RNF19A POLDIP2 MIR34A H3P10 XIAP RHOC CBR1 CDK2 ABCC2 DCC ACE FOXM1 GABPA GATA6 IL6R LCN2 LOXL2 EPCAM MAOA
MDM2 MUC2 MUC5AC NFE2L2 POLA1 ABCB1 PKM POU5F1 MAPK3 PSMD9 SLC22A1 SPRR2A TLR4 HDAC3 NR1I2 ZNRD2 KHDRBS1 DCTN6 TMED7 AICDA KLHL1 AFAP1-AS1 IL33 MUC16 SOX2-OT
TICAM2 MIR192 MIR200B POU5F1P3 POU5F1P4 UCA1 SYCE1L TMED7-TICAM2 H3P23 NAT1 ALOX5 ANXA5 APEX1 FAS AQP1 STS BAX BSG CCK CCNB1 CD14 CD47 CDK4 CDX2 CHRNA4
CRP CRYZ CTLA4 F2RL1 PTK2B FBP1 FHIT FOXO1 FOXO3 FLT1 FLT4 FOLH1 GCG GPC3 GLI1 GLP1R SFN GRN GSTP1 GSTT1 GTF2H1 HIF1A HK2 HMOX1 HOXD9
HES1 HSP90AA1 IGF2 IL1B CXCR2 IRF1 ITGB1 KIT L1CAM RPSA LDHA LGALS3 TACSTD2 MUTYH MYC NOS3 NOTCH3 OGG1 PHB1 PPARD PPIA PRKAR1A MAP2K1 PTPN6 RAF1
RARG SCTR SLC22A3 SNAI2 FSCN1 SOX2 SOX4 SPP1 SST ZEB1 TFF1 TGM2 TP73 TPM1 HSP90B1 TYMS VIM XRCC1 NR0B2 ABCB11 ABCC3 SQSTM1 SOCS3 S1PR2 NHERF1
CLOCK HDAC6 DLC1 PDPN POSTN CBX5 SMUG1 NUP62 LAT BBC3 PDCD4 PYCARD IL22 FOXP3 WWOX KRT20 MEG3 GFOD3P PDGFD ARHGAP24 SARNP LIAT1 MIR106B MIR149 MIR186
MIR200C MIR204 MIR210 MIR221 MIR29A MIR370 MIR494 MIR551B CD24 NNT-AS1 LOC110806263 NAT2 AADAC ACP3 ACTB PARP1 AP2A1 APLNR AHSG ALCAM ALDH1A1 ALDH1A3 ALDOA ALOX15 ANGPT2
ANXA1 ANXA2 ANXA4 BIRC3 APOA1 APOB APOE APRT FASLG ARG1 ASS1 ZFHX3 ATF3 ATM BCL9 BMI1 CAT CCNE1 CD34 CD40 CD40LG CDA CDK1 CDH1 CDH6
CDK7 CDKN1A CDKN2B CDKN3 CDO1 CDX1 CETN1 CFTR CISH CKS1B CKS2 CLTC PLK3 COL11A2 MAP3K8 CP CLDN7 CSNK2B CTNND1 CTSB CYP1A1 CYP1A2 CYP19A1 CYP24A1 CYP27B1
DAP GADD45A DECR1 DMBT1 DNMT3B DPP4 E2F1 ECM1 EDN1 EDNRB EEF1B2P2 EFNB2 EGI EIF4E ELAVL2 ELAVL1 MARK2 ENO1 EPS8 ERCC1 ESR2 ETV4 MECOM F2 F2R
FANCC FAT1 FCGR3A FCGR3B FGFR1 FGFR4 NR5A2 GAST FUT1 FUT2 FUT3 GALNS GATA3 GEM GFER GGT1 GJA1 GLUL GNB3 GPC1 GSK3B GSTA3 GSTM3 HDAC1 NRG1
HHEX HMBS HMGB1 HMGA1 HNF4A ONECUT1 HOXA9 HOXB7 HOXD10 HRAS HSF1 HSPA4 HSPA5 HSPD1 DNAJB1 HTR1A ID3 IFNA1 IFNA13 IFNG IGBP1 IGF1 IGF1R IGF2R IGFBP7
IL2 IL6ST CXCL8 IL13 IL17A PDX1 IRF4 IRF6 ITGA9 ITPR3 KIR3DL1 KPNA2 KRT7 KRT18 LAMC2 STMN1 LASP1 LCK LDLR LEP LGALS1 LGALS9 LIF LMNA LPA
MARCKS SMAD2 MAFG MAGEA1 MAGEA3 MCM7 MDK MAP3K1 MEN1 MFAP1 SCGB2A1 MGMT CXCL9 MITF MLH1 KMT2A MME MMP1 MMP3 MMP7 MPO MRC1 ABCC1 MSH2 MST1R
MSX2 MUC6 GADD45B CEACAM6 NCAM1 NEU1 NF1 NFKB1 NGF GNE NME2 NOTCH2 SLC11A2 NRAS YBX1 NT5E NTRK1 NTS OPCML ORM2 OSBP P2RX7 PAEP SERPINB2 REG3A
PRKN PAWR PCNA PDCD1 PDGFRB PDHA1 PECAM1 PER1 ATP8B1 ABCB4 SERPINA1 PKD2 PLA2G4A PLAT PLAU PLG PLK1 PMAIP1 SEPTIN4 PODXL POU2F2 PPBP PPL PPP1R1A PTPA
PPP5C PRKCI MAPK7 MAPK8 MAPK13 MAP2K2 PROX1 PRSS2 PSMA3 PSMD10 PTGER1 PTK2 PTK6 PVR PVT1 RAC1 RANBP2 RARB RB1 REST RMRP RNASE3 RNF2 RPLP1 S100A2
S100A6 S100A8 SAFB SCT CXCL5 SDC1 SFRP4 FBXW4 SKP2 SLC3A2 SLC4A1 SLC4A2 SLC22A2 SOD2 SPTB SPTBN2 SRC SSAV1 SSTR2 ST14 STAT1 STK11 SULT1A1 TAC1 SERPINA7
TCF21 DYNLT2 PPP1R11 TEK TF TFAP2A TFF2 TFRC TGFA TGFB2 TGFB3 TIAM1 TIMP1 TIMP3 TNFRSF1A TPD52 TPH1 TPT1 TTR UBE2N UCHL1 UCP2 SCGB1A1 UGT1A UMPS
USF1 VDAC1 VEGFC WNT2 XPO1 YWHAZ SEMA3B RAB7A MFAP5 KMT2D MIA NCOA3 TAM RECK CUL4B IKBKG NCOA1 DYNLL1 BECN1 URI1 EED RIPK1 TNFRSF6B TNFRSF18 CES2
NRP1 CFLAR CCN4 ASAP2 SPHK1 MCM3AP PKD2L1 USP14 MTA1 NEURL1 EBAG9 TMSB10 DCLK1 PTTG1 COPB2 TRIP10 CD163 ZFYVE9 ABCG2 GSTO1 PTGES CHD1L CREB5 PRDX6 WTAP
ABCG1 SETD1A HDAC4 MAGI2 TLK1 NUAK1 KLHL21 DLEC1 WDR1 SLC23A2 FGF19 NR1I3 NR2E3 SRA1 PDCD6IP TSPAN1 LRPPRC ABI2 AKR1A1 TACC3 SEMA4D CIB1 KAT5 HTATIP2 RAD51AP1
IGF2BP3 HPSE MRPS30 MALT1 PAPOLA KCNQ1OT1 COPS5 METAP2 ZHX1 HRH3 PARK7 PDAP1 TUSC2 MORC2 KLRK1 MMRN1 SIRT2 ZNF423 TBC1D9 ARL6IP1 SIRT3 BRD4 SNHG1 SHC2 DCAF12
WWTR1 ACAD8 INTU GNMT BHLHE22 MAGEH1 ASAP1-IT1 SETD2 ERO1A RRM2B ASAP1 PI15 TNNI3K ANGPTL4 SDF4 EGFL7 LEF1 CLDN18 CDKL3 GOLM1 TLR7 ZBTB7A ZMYND10 SIRT7 GDE1
SRRT MPC1 UGT1A10 TUG1 SLC52A1 AKIRIN2 PIWIL2 MTPAP CCDC25 LAPTM4B PBK ERBIN SPHK2 CA10 ACKR3 AKR1B10 SALL4 AFAP1 ALX4 ABCG8 CRTC3 SPATA20 MARCKSL1 GGCT PAGR1
SLC52A2 MUL1 NEIL1 VTCN1 EHMT1 WLS ZNF703 TET1 SLC38A1 MAGED4B SESN2 MINDY4 HSDL2 DPY30 MIR22HG DNER BMS1P20 AZIN2 NLRP3 MIR155HG LRG1 RBM45 CKS1BP7 ACTRT1 GATA5
LINC00261 PRIMA1 PWAR1 PDIK1L DAB2IP AGR3 CBLL2 COMMD6 H19 NEAT1 NEK8 TRIM59 RAB7B FFAR4 GADL1 MACC1 LINC-PINT MALAT1 C1QL3 FENDRR TEX41 LINC01061 MIRLET7C MIR106A MIR10A
MIR126 MIR129-2 MIR132 MIR140 MIR141 MIR144 MIR145 MIR146A MIR150 MIR152 MIR15A MIR191 MIR195 MIR199A1 MIR199A2 MIR19A MIR200A MIR203A MIR22 MIR222 MIR23B MIR25 MIR26B MIR296 MIR30D
MIR30E MIR31 MIR99A MIR17HG ZFAS1 XRCC6P5 MIR151A MIR324 MIR330 MIR340 MIR361 MIR378A MIR383 DUXAP9 MIR429 MIR410 MIR485 MIR490 MIR483 FLVCR1-DT GGTLC5P NME1-NME2 MIR612 MIR622 MIR637
MIR92B GGTLC3 MAGED4 GGT2P HULC GGTLC4P ZGLP1 LOXL1-AS1 LMCD1-AS1 MIR1299 LINC01503 PCAT6 CCAT1 KLRC4-KLRK1 COMMD3-BMI1 SPRY4-IT1 PANDAR BLACAT1 CDR1-AS LNCRNA-ATB
